Organism: Mus musculus
Source: miEAA, GO Annotations indirect mature

microRNAs (45):
- mmu-miR-124-3p
- mmu-miR-129-5p
- mmu-miR-136-5p
- mmu-miR-146a-5p
- mmu-miR-149-5p
- mmu-miR-155-5p
- mmu-miR-15a-5p
- mmu-miR-17-5p
- mmu-miR-181a-5p
- mmu-miR-19b-3p
- mmu-miR-200a-3p
- mmu-miR-200b-3p
- mmu-miR-200c-3p
- mmu-miR-223-3p
- mmu-miR-26a-5p
- mmu-miR-297a-5p
- mmu-miR-301b-3p
- mmu-miR-3082-5p
- mmu-miR-30e-5p
- mmu-miR-324-3p
- mmu-miR-335-3p
- mmu-miR-340-5p
- mmu-miR-342-3p
- mmu-miR-344d-3p
- mmu-miR-344e-3p
- mmu-miR-34b-5p
- mmu-miR-362-5p
- mmu-miR-369-3p
- mmu-miR-374b-5p
- mmu-miR-377-3p
- mmu-miR-410-3p
- mmu-miR-425-5p
- mmu-miR-429-3p
- mmu-miR-466a-3p
- mmu-miR-466d-3p
- mmu-miR-466m-3p
- mmu-miR-466o-3p
- mmu-miR-5101
- mmu-miR-539-5p
- mmu-miR-541-5p
- mmu-miR-690
- mmu-miR-706
- mmu-miR-758-3p
- mmu-miR-7b-5p
- mmu-miR-9-5p

microRNA set: microtubule associated complex (GO:0005875)
